GO term: heme transport
Species: Mus musculus
Database: Gene Ontology annotations
Description: The directed movement of heme, any compound of iron complexed in a porphyrin (tetrapyrrole) ring, into, out of or within a cell, or between cells, by means of some agent such as a transporter or pore.
Identifier: GO:0015886
Synonyms: haem transport
Parent terms: is a nitrogen compound transport; is a iron coordination entity transport
Child terms with annotated genes: heme transmembrane transport (3); heme export (3); heme import into cell (1)
Aspect: biological process
Evidence codes: IBA biological aspect of ancestor; IDA direct assay; IEA electronic annotation; ISO sequence orthology

Genes annotated directly (6):
- Slc46a1 (solute carrier family 46, member 1): involved in, IDA PMID:16143108
- Flvcr1 (feline leukemia virus subgroup C cellular receptor 1): acts upstream of or within, ISO | involved in, IEA
- Abcb6 (ATP-binding cassette, sub-family B member 6): involved in, IBA; IEA; ISO
- Hpx (hemopexin): involved in, IEA
- Pgrmc2 (progesterone receptor membrane component 2): involved in, IDA PMID:31748741
- Slc48a1 (solute carrier family 48 (heme transporter), member 1): involved in, IEA; IBA; ISO

Further genes annotated to more specific terms (3):
- Abcc5 (ATP-binding cassette, sub-family C member 5)
- Flvcr2 (feline leukemia virus subgroup C cellular receptor 2)
- Slco2b1 (solute carrier organic anion transporter family, member 2b1)
